# Human enterovirus C118 VP4

Organism: Homo sapiens
Source: Enrichr library Virus-Host PPI P-HIPSTer 2020
Set type: human proteins that interact, or are predicted to interact, with a virus or viral protein
Resource: http://phipster.org/

Genes (20):
ATM, B2M, BAG3, CDK2, CMAS, CUL3, EGFR, GRB2, GSK3B, HLA-DMA, ITGA4, NMT1, SQSTM1, SRC, STAT1, STAT3, SUMO1, TRIB3, UBC, UBD
